Organism: Canis lupus familiaris
Source: Gene Ontology annotations
Aspect: cellular component
Evidence codes: IBA biological aspect of ancestor; IEA electronic annotation

Genes annotated directly: part of, IEA; IBA (6):
EIF3B, EIF3L, EIF3K, EIF3M, EIF3G, EIF3H

Genes annotated directly: part of, IEA (9):
A0A8I3N1I0, A0A8I3P8X2, EIF3A, EIF3D, EIF3E, EIF3F, EIF3I, EIF3J, LOC479795

Further genes annotated to more specific terms (1):
A0A8I3NX46

GO term: eukaryotic translation initiation factor 3 complex
A complex of several polypeptides that plays at least two important roles in protein synthesis: First, eIF3 binds to the 40S ribosome and facilitates loading of the Met-tRNA/eIF2.GTP ternary complex to form the 43S preinitiation complex. Subsequently, eIF3 apparently assists eIF4 in recruiting mRNAs to the 43S complex. The eIF3 complex contains five conserved core subunits, and may contain several additional proteins; the non-core subunits are thought to mediate association of the complex with specific sets of mRNAs.
Identifier: GO:0005852
Synonyms: eIF-3; eIF3
Parent terms: is a protein-containing complex; part of cytoplasm
Child terms with annotated genes: eukaryotic translation initiation factor 3 complex, eIF3e (2); eukaryotic translation initiation factor 3 complex, eIF3m (8)
